Organism: Homo sapiens
Source: Harmonizome dataset WikiPathways Pathways 2024
Set type: pathway
Association: protein-pathway associations from curated pathways
Measurement: association by literature curation

Genes (48):
KLF9, SF3A3, TUBB3, CBX3, UGP2, NCOA4, BMAL1, AZIN1, PPP1R3C, PPP2CB, CLOCK, BTG1, VAPA, PIGF, UCP3, CEBPB, TOB1, TAB2, CRY1, EIF4G2, HLA-DMA, ERC2, HSPA8, SUMO3, PSMA4,
DNAJA1, NCKAP1, G0S2, QKI, GSTP1, RBPMS, PER1, DAZAP2, ETV6, GFRA1, CRY2, HERPUD1, NR1D2, H2BC15, CLDN5, MYF6, ZFR, IDI1, GSTM3, PER2, PURA, SUMO1, STBD1

Gene set: Exercise induced circadian regulation
Link: https://www.wikipathways.org/pathways/WP410.html
